Organism: Homo sapiens
Source: Probes & Drugs

Targets (5):
- DPP4 (dipeptidyl peptidase 4): inhibitor; covalent; biochemical pActivity 9.13
- DPP8 (dipeptidyl peptidase 8): biochemical pActivity 6.62
- DPP9 (dipeptidyl peptidase 9): biochemical pActivity 6.52
- FAP (fibroblast activation protein alpha): biochemical pActivity 5.75
- PREP (prolyl endopeptidase): biochemical pActivity 6.43

Compound: PD140210
